Organism: Macaca mulatta
Source: Gene Ontology annotations
Aspect: cellular component
Evidence codes: IEA electronic annotation

Genes annotated directly (1):
- FBXO7 (F-box protein 7): located in, IEA

GO term: Lewy neurite
Elongated neuronal process, often with side branches and more than one branching point, described in brains of patients with Parkinson's disease. Lewy neurites stain positively for ubiquitin in brainstem and forebrain regions affected in Parkinson's disease.
Identifier: GO:0097462
Parent terms: is a neuron projection
